dolichyl monophosphate biosynthetic process
Canis lupus familiaris, Gene Ontology annotations

The chemical reactions and pathways resulting in the formation of dolichyl monophosphate, a phosphorylated dolichol derivative.

Identifier: GO:0043048
Synonyms: dolichyl monophosphate anabolism; dolichyl monophosphate biosynthesis; dolichyl monophosphate formation; dolichyl monophosphate synthesis
Parent terms: is a phospholipid biosynthetic process
Aspect: biological process
Evidence codes: IBA biological aspect of ancestor; IEA electronic annotation

Genes annotated directly (6):
- SRD5A3 (steroid 5 alpha-reductase 3): involved in, IEA; IBA
- DPM2 (dolichyl-phosphate mannosyltransferase subunit 2, regulatory): involved in, IEA
- NUS1 (NUS1 dehydrodolichyl diphosphate synthase subunit): involved in, IEA; IBA
- DPM1 (dolichyl-phosphate mannosyltransferase subunit 1, catalytic): involved in, IEA
- DOLK (dolichol kinase): involved in, IBA; IEA
- DHRSX (dehydrogenase/reductase X-linked): involved in, IEA
